metal resistance: decreased (disodium selenite)
Saccharomyces cerevisiae S288C, Saccharomyces Genome Database phenotype annotations

Parent terms: is a metal resistance: decreased

Genes whose perturbation gives this phenotype (3):
- YAP1 (DNA-binding transcription factor YAP1): null, classical genetics PMID:10844656
- REV3 (DNA-directed DNA polymerase): null, classical genetics PMID:10844656
- RAD9 (chromatin-binding protein RAD9): null, classical genetics PMID:10844656
